Organism: Drosophila melanogaster
Source: FlyBase phenotype annotations (phenotypic class, or the anatomical structure affected)

Genes whose perturbation gives this phenotype (6):
- Cdc42 (Cell division cycle 42): Cdc42<3> PMID:14998929
- Delta (delta): Delta<9P> PMID:14998929
- fng (fringe): fng<13> PMID:14998929
- N (Notch): N<55e11> PMID:14998929
- shot (short stop): shot<unspecified> PMID:14998929
- Su(H) (Suppressor of Hairless): Su(H)<2> PMID:14998929

Phenotype: proventriculus inner layer primordium
A(n) primordium that develops into some embryonic proventriculus inner layer. It develops from some proventriculus inclusive primordium.
Identifier: FBbt:00018008
Parent terms: is a developing embryonic structure; is a primordium; is a anterior ectoderm derivative; part of stomodeum; part of late stomodeal invagination; part of proventriculus primordium
